TSLP Signaling in Bronchial Epithelial Cell in Asthma
Homo sapiens, Enrichr library Elsevier Pathway Collection

Set type: genes taking part in a curated pathway
Resource: http://www.transgene.ru/disease-pathways/

Genes (34):
PIM1 IL1RAP TLR3 CRLF2 IL1B FOS TNFSF4 TLR2 TSLP MAP3K7 JAK1 JAK2 IL1R1 IRAK4 MAPK8 CDKN1A STAT5A IKBKB RELB MYD88 FOXO3 TNFRSF4 STAT3 VDR CDKN2A
RAC1 IL13 NFKBIA BAD TRAF6 IRAK1 JUN TICAM1 MAP2K3
